Curated Gene Ontology annotations of one organism
Evidence codes: EXP inferred from experiment; IDA direct assay; IMP mutant phenotype; IPI physical interaction

ATP hydrolysis activity (molecular function, GO:0016887)
- prgJ (TraC-F-type conjugal transfer protein): enables, IDA PMID:22636769

D-alanine-D-alanine ligase activity (molecular function, GO:0008716)
- vanG (D-alanine--D-alanine ligase): enables, IDA PMID:22969085

aminoglycoside 3''-adenylyltransferase activity (molecular function, GO:0009012)
- spc (Spectinomycin 9-adenylyltransferase): NOT enables, IDA PMID:1659306

identical protein binding (molecular function, GO:0042802)
- EGW16_09565 (Antirestriction protein ArdA): enables, IPI with UniProtKB:Q47730 PMID:23910724

lipoamidase activity (molecular function, GO:0061690)
- lpa (Lipoamidase): enables, EXP PMID:14086741; enables, EXP PMID:15528186

peptidoglycan stem peptide endopeptidase activity (molecular function, GO:0061786)
- bacL1 (Lysozyme): enables, IDA PMID:24235140

protein binding (molecular function, GO:0005515)
- pcfC (PcfC): enables, IPI with UniProtKB:Q5G3N6 PMID:18326569; enables, IPI with UniProtKB:Q7X5P3 PMID:18326569; enables, IPI with UniProtKB:Q5G3P5 PMID:22636769
- prgJ: enables, IPI with UniProtKB:Q5G3N6 PMID:22636769; enables, IPI with UniProtKB:Q5G3N9 PMID:22636769; enables, IPI with UniProtKB:Q7X5P3 PMID:22636769
- pcfF (Bacterial mobilisation domain-containing protein): enables, IPI with UniProtKB:Q5G3N9 PMID:18326569; enables, IPI with UniProtKB:Q5G3P5 PMID:22636769
- pcfG (Putative relaxase): enables, IPI with UniProtKB:Q5G3N9 PMID:18326569; enables, IPI with UniProtKB:Q5G3P5 PMID:22636769

plasma membrane (cellular component, GO:0005886)
- bcrR (HTH-type transcriptional activator BcrR): located in, EXP PMID:18227063; located in, EXP PMID:30777814

transcription repressor complex (cellular component, GO:0017053)
- prgX (HTH cro/C1-type domain-containing protein): part of, IMP PMID:22544272

negative regulation of DNA-templated transcription (biological process, GO:0045892)
- prgX: involved in, IDA PMID:22544272

response to antibiotic (biological process, GO:0046677)
- spc: involved in, IDA PMID:1659306

unidirectional conjugation (biological process, GO:0009291)
- Q8L1D1 (Peptidase C51 domain-containing protein): involved in, IMP PMID:23913323

Organism: Enterococcus faecalis
